# cfim-2

Organism: Caenorhabditis elegans
Source: WormEnrichr library PPI Hubs BioGRID 2018
Set type: interaction partners of the named gene

Genes (10):
cfim-2, alp-1, apc-11, fubl-1, uso-1, pha-4, W03D8.8, cfim-1, eya-1, vab-3
